# PI3Kδ-IN-15

Organism: Homo sapiens
Source: Probes & Drugs

Targets (5):
- PIK3CG (phosphatidylinositol-4,5-bisphosphate 3-kinase catalytic subunit gamma): biochemical pActivity 7.82
- PIK3CA (phosphatidylinositol-4,5-bisphosphate 3-kinase catalytic subunit alpha): biochemical pActivity 6.82
- PIK3CB (phosphatidylinositol-4,5-bisphosphate 3-kinase catalytic subunit beta): biochemical pActivity 6.84
- PIK3CD (phosphatidylinositol-4,5-bisphosphate 3-kinase catalytic subunit delta): biochemical pActivity 9.3
- PIK3R1 (phosphoinositide-3-kinase regulatory subunit 1): biochemical pActivity 6.82
